Relations of Homo sapiens C20orf202 in curated interaction databases, through Pathway Commons

C20orf202 interacts with ABI2 (IntAct/BioGRID) [PMID 32296183]; CCDC102B (IntAct/BioGRID) [PMID 32296183]; HNRNPCL1 (IntAct/BioGRID) [PMID 32296183]; MAPRE1 (IntAct/BioGRID) [PMID 32296183]; MAPRE3 (IntAct/BioGRID) [PMID 32296183]; SGF29 (IntAct/BioGRID) [PMID 32296183]; SNAPIN (IntAct/BioGRID) [PMID 32296183]; WASHC3 (IntAct/BioGRID) [PMID 32296183].